Organism: Rattus norvegicus
Source: miEAA, MirGeneDB node locus precursor

microRNAs (1):
rno-mir-217

microRNA set: Chordata
